Organism: Mus musculus
Source: Alliance of Genome Resources curated wild-type expression
Aspect: anatomical structure

Genes expressed here (1):
- Cdh2 (cadherin 2): (TS23, RNA in situ) PMID:21267068

Structure: T4 annulus fibrosus
Identifier: EMAPA:19501
Parent terms: is a annulus fibrosus; part of T4 intervertebral disc
